vulval location (GO:0034608)
Caenorhabditis elegans, WormEnrichr library GO Biological Process AutoRIF Predicted zscore

Set type: genes predicted for the term from their co-expression with genes already linked to it

Genes (200):
aat-5 abts-3 acy-2 aex-3 aexr-3 amt-3 arcp-1 avr-14 bug-1 C03H5.6 C26D10.6 cab-1 cah-6 cal-4 camt-1 ccb-1 cdka-1 cest-19 cha-1 cho-1 ckr-1 ckr-2 clh-2 clip-1 cmk-1
cpna-5 cpx-2 crf-1 daf-37 daf-5 dgk-1 dgk-3 dgk-5 DH11.5 dmsr-1 dmsr-8 dop-2 dop-5 drn-1 dyn-1 eat-4 egl-10 egl-2 egl-21 egl-8 exp-2 F10E7.9 F19C6.3 F20D6.8 F21D12.3
F25E5.16 F28E10.1 F32B5.7 F54C9.7 F54G2.1 flp-1 flp-18 flp-7 flp-9 fmil-1 frm-8 frpr-9 gar-1 gar-2 gbb-1 gbb-2 glb-24 glb-25 glc-3 glr-5 gnrr-4 gpa-7 gpcp-1 H01G02.3 H10E21.5
hif-1 ida-1 ilcr-1 inx-1 jip-1 jnk-1 jph-1 K05F1.6 kcc-2 kcnl-1 kin-1 klp-4 kvs-3 lec-3 lev-10 lgc-39 lgc-46 lgc-56 lge-1 lim-9 lin-14 M03C11.1 madd-4 marc-5 mec-1
mfsd-6 mgl-2 mgl-3 mpz-1 nanp-1 nca-2 ncx-4 nep-11 nep-21 nep-26 nhr-1 nhr-88 nlp-13 nlp-14 nlp-18 nlp-8 npr-2 npr-3 npr-7 nrsn-1 nrx-1 nssp-70 olrn-1 pde-1 pde-3
pde-4 pdf-1 pdfr-1 pghm-1 pitp-1 plc-1 pll-1 prhg-1 ptl-1 ptp-3 qui-1 rab-3 rbf-1 rga-6 rgs-6 rimb-1 rpy-1 saeg-1 sbt-1 scd-2 seb-3 shl-1 sipa-1 slo-1 slo-2
snt-1 snt-4 sol-1 srsy-2 sta-1 sue-1 sul-2 syd-1 T12A7.2 T28D6.5 tag-180 tax-6 tbc-16 tbc-8 tom-1 tpa-1 trk-1 trp-2 twk-2 tyra-3 ubc-17 unc-1 unc-10 unc-103 unc-104
unc-13 unc-14 unc-16 unc-17 unc-18 unc-2 unc-25 unc-36 unc-41 unc-43 unc-64 unc-7 unc-73 unc-77 unc-79 unc-80 unc-9 VM106R.1 W05H12.1 xbx-5 Y54G2A.26 ZC581.9 zig-5 ZK265.7 ZK721.3
